Organism: Rattus norvegicus
Source: Gene Ontology annotations
Aspect: molecular function
Evidence codes: IEA electronic annotation; IGI genetic interaction; IMP mutant phenotype; ISO sequence orthology

Genes annotated directly (6):
- Kcnj11 (potassium inwardly-rectifying channel, subfamily J, member 11): enables, IGI with UniProtKB:A0A1S4NYG1, UniProtKB:A0A1U7R319 (has input rubidium(1+)) PMID:28842488; IGI with Abcc9 (has input rubidium(1+)) PMID:28842488
- Abcc9 (ATP binding cassette subfamily C member 9): enables, IGI with Kcnj11 (has input rubidium(1+)) PMID:28842488
- Atp1a4 (ATPase Na+/K+ transporting subunit alpha 4): enables, ISO
- Atp1a2 (ATPase Na+/K+ transporting subunit alpha 2): enables, IMP PMID:12529322; IEA; ISO
- Kcnj8 (potassium inwardly-rectifying channel, subfamily J, member 8): enables, IGI with UniProtKB:A0A1S4NYG1, UniProtKB:A0A1U7R319 (has input rubidium(1+)) PMID:28842488; IGI with Abcc9 (has input rubidium(1+)) PMID:28842488
- Abcc8 (ATP binding cassette subfamily C member 8): enables, IEA; ISO

Genes annotated directly: enables, IEA (6):
Atp13a2, Atp13a3, Atp13a4, Atp13a5, Atp7a, Atp7b

Complexes and other annotated entities (1):
- Inward rectifying potassium channel complex, Kir6.2-SUR2A: enables, IMP (has input rubidium(1+)) PMID:28842488

Further genes annotated to more specific terms (46):
- Atp6v1b2 (ATPase H+ transporting V1 subunit B2)
- Atp6v1e2 (ATPase H+ transporting V1 subunit E2)
- Atp1a3 (ATPase Na+/K+ transporting subunit alpha 3)
- Atp2a3 (ATPase sarcoplasmic/endoplasmic reticulum Ca2+ transporting 3)
- Atp2b3 (ATPase plasma membrane Ca2+ transporting 3)
- AABR07005775.1
- Atp6v0e2 (ATPase, H+ transporting V0 subunit e2)
- Atp4a (ATPase H+/K+ transporting subunit alpha)
- Atp2a2 (ATPase sarcoplasmic/endoplasmic reticulum Ca2+ transporting 2)
- Atp6v1f (ATPase H+ transporting V1 subunit F)
- Atp5f1b (ATP synthase F1 subunit beta)
- Atp6v1g1 (ATPase H+ transporting V1 subunit G1)
- Atp6v0a1 (ATPase H+ transporting V0 subunit a1)
- Atp6v1b1 (ATPase H+ transporting V1 subunit B1)
- Atp2b4 (ATPase plasma membrane Ca2+ transporting 4)
- Atp6v1g2 (ATPase H+ transporting V1 subunit G2)
- Atp12a (ATPase H+/K+ transporting non-gastric alpha2 subunit)
- Atp6v0a4 (ATPase H+ transporting V0 subunit a4)
- Atp6v1d (ATPase H+ transporting V1 subunit D)
- Myh9 (myosin, heavy chain 9)
- Anxa5 (annexin A5)
- Atp6v1c2 (ATPase H+ transporting V1 subunit C2)
- Atp6v0d1 (ATPase H+ transporting V0 subunit D1)
- Atp2c2 (ATPase secretory pathway Ca2+ transporting 2)
- Tmem94 (transmembrane protein 94)
- Atp2b2 (ATPase plasma membrane Ca2+ transporting 2)
- Atp6v0b (ATPase H+ transporting V0 subunit B)
- Atp6v0a2 (ATPase H+ transporting V0 subunit a2)
- Atp6v1c1 (ATPase H+ transporting V1 subunit C1)
- Atp1b1 (ATPase Na+/K+ transporting subunit beta 1)
- Atp2a1 (ATPase sarcoplasmic/endoplasmic reticulum Ca2+ transporting 1)
- Tcirg1 (T-cell immune regulator 1, ATPase H+ transporting V0 subunit A3)
- Atp6v0e1 (ATPase H+ transporting V0 subunit e1)
- Atp1b3 (ATPase Na+/K+ transporting subunit beta 3)
- Atp1b2 (ATPase Na+/K+ transporting subunit beta 2)
- Atp2b1 (ATPase plasma membrane Ca2+ transporting 1)
- Ang (angiogenin)
- Atp2c1 (ATPase secretory pathway Ca2+ transporting 1)
- ENSRNOG00000065235
- Atp6v1h (ATPase H+ transporting V1 subunit H)
- Atp6v1e1 (ATPase H+ transporting V1 subunit E1)
- Atp6v0c (ATPase H+ transporting V0 subunit C)
- Atp6v1a (ATPase H+ transporting V1 subunit A)
- Atp6v0d2 (ATPase H+ transporting V0 subunit D2)
- Atp6v1g3 (ATPase H+ transporting V1 subunit G3)
- Atp1a1 (ATPase Na+/K+ transporting subunit alpha 1)

GO term: ATPase-coupled monoatomic cation transmembrane transporter activity
Enables the transfer of a solute or solutes from one side of a membrane to the other according to the reaction: ATP + H2O + cation(out) = ADP + phosphate + cation(in).
Identifier: GO:0019829
Synonyms: ATP-dependent cation transmembrane transporter activity; cation-transporting ATPase activity
Parent terms: is a monoatomic cation transmembrane transporter activity; is a active monoatomic ion transmembrane transporter activity; is a ATPase-coupled transmembrane transporter activity
Child terms with annotated genes: P-type calcium transporter activity (11); P-type proton-exporting transporter activity (2); P-type sodium transporter activity (9); P-type potassium transmembrane transporter activity (10); P-type magnesium transporter activity (1); proton-transporting ATPase activity, rotational mechanism (26); P-type monovalent copper transporter activity (2); P-type manganese transporter activity (2)
